Organism: Homo sapiens
Source: Harmonizome dataset TISSUES Text-mining Tissue Protein Expression Evidence Scores
Set type: tissue
Association: protein-tissue associations from automated text-mining of biomedical literature
Measurement: association by text-mining

Genes (91):
- MUC5B (mucin 5B, oligomeric mucus/gel-forming)
- MUC6 (mucin 6, oligomeric mucus/gel-forming (gene/pseudogene))
- MUC4 (mucin 4, cell surface associated)
- NYNRIN (NYN domain and retroviral integrase containing)
- DEFA5 (defensin alpha 5)
- CDKN2A (cyclin dependent kinase inhibitor 2A)
- CSH1 (chorionic somatomammotropin hormone 1)
- PAX8 (paired box 8)
- CSH2 (chorionic somatomammotropin hormone 2)
- CCR5 (C-C motif chemokine receptor 5)
- NAPSA (napsin A aspartic peptidase)
- NDUFA12 (NADH:ubiquinone oxidoreductase subunit A12)
- CD79A (CD79a molecule)
- MUC2 (mucin 2, oligomeric mucus/gel-forming)
- PGR (progesterone receptor)
- CD4 (CD4 molecule)
- INHA (inhibin subunit alpha)
- DEFB105B (defensin beta 105B)
- MUC1 (mucin 1, cell surface associated)
- MIB1 (MIB E3 ubiquitin protein ligase 1)
- TLR1 (toll like receptor 1)
- CLEC4C (C-type lectin domain family 4 member C)
- TFF2 (trefoil factor 2)
- MAML2 (mastermind like transcriptional coactivator 2)
- KRT7 (keratin 7)
- ESR1 (estrogen receptor 1)
- FAXDC2 (fatty acid hydroxylase domain containing 2)
- VPS11 (VPS11 core subunit of CORVET and HOPS complexes)
- TFF1 (trefoil factor 1)
- CD209 (CD209 molecule)
- PIGR (polymeric immunoglobulin receptor)
- KRT8 (keratin 8)
- KRAS (KRas proto-oncogene, GTPase)
- PAX2 (paired box 2)
- TP53 (tumor protein p53)
- CRNN (cornulin)
- KRT20 (keratin 20)
- ADGRV1 (adhesion G protein-coupled receptor V1)
- SIX5 (SIX homeobox 5)
- MEGF6 (multiple EGF like domains 6)
- PTPRJ (protein tyrosine phosphatase receptor type J)
- EGFR (epidermal growth factor receptor)
- MUC7 (mucin 7, secreted)
- DCC (DCC netrin 1 receptor)
- PSG9 (pregnancy specific beta-1-glycoprotein 9)
- ITGAE (integrin subunit alpha E)
- MUC16 (mucin 16, cell surface associated)
- TOP2A (DNA topoisomerase II alpha)
- KRT4 (keratin 4)
- HSPE1 (heat shock protein family E (Hsp10) member 1)
- KRT17 (keratin 17)
- ITGAX (integrin subunit alpha X)
- STMN1 (stathmin 1)
- KRT13 (keratin 13)
- MKI67 (marker of proliferation Ki-67)
- S100P (S100 calcium binding protein P)
- KLK6 (kallikrein related peptidase 6)
- LTF (lactotransferrin)
- KRT18 (keratin 18)
- DEFB1 (defensin beta 1)
- GP5 (glycoprotein V platelet)
- MSMB (microseminoprotein beta)
- CD68 (CD68 molecule)
- CD2AP (CD2 associated protein)
- SYDE1 (synapse defective Rho GTPase activating protein 1)
- FCGR3A (Fc gamma receptor IIIa)
- CDX2 (caudal type homeobox 2)
- KRT5 (keratin 5)
- MCM2 (minichromosome maintenance complex component 2)
- ANOS1 (anosmin 1)
- TLR4 (toll like receptor 4)
- CSNK2A1 (casein kinase 2 alpha 1)
- NRAS (NRAS proto-oncogene, GTPase)
- PHYH (phytanoyl-CoA 2-hydroxylase)
- CCNE1 (cyclin E1)
- FSCN3 (fascin actin-bundling protein 3)
- HRAS (HRas proto-oncogene, GTPase)
- FCGRT (Fc gamma receptor and transporter)
- FSCN2 (fascin actin-bundling protein 2, retinal)
- TLR6 (toll like receptor 6)
- ARPP21 (cAMP regulated phosphoprotein 21)
- GP6 (glycoprotein VI platelet)
- MCM7 (minichromosome maintenance complex component 7)
- TLR3 (toll like receptor 3)
- CD34 (CD34 molecule)
- CEACAM6 (CEA cell adhesion molecule 6)
- NECTIN1 (nectin cell adhesion molecule 1)
- FN1 (fibronectin 1)
- CISH (cytokine inducible SH2 containing protein)
- SCG2 (secretogranin II)
- TLR8 (toll like receptor 8)

Gene set: endocervix
1. The mucous membrane lining the canal of the cervix uteri. 2. The region of the opening of the uterine cervix into the uterine cavity. (BRENDA Tissue and Enzyme Source Ontology, BTO_0003002)
